ovarian hyperstimulation syndrome
Homo sapiens, GenCC gene-disease validity submissions

Identifier: MONDO:0011972

Genes (1):
- FSHR (follicle stimulating hormone receptor): strong (autosomal dominant, Labcorp Genetics (formerly Invitae)) PMID:11213123 PMID:12930927; strong (autosomal dominant, PanelApp Australia) PMID:7553856 PMID:9020851
